osteogenesis imperfecta type 20
Caenorhabditis elegans, Alliance of Genome Resources disease annotations

An osteogenesis imperfecta characterized by osteopenia, skeletal deformity, and both healed and new fractures on radiography that has material basis in homozygous or compound heterozygous mutation in MESD on chromosome 15q25.1.

Identifier: DOID:0111849
Synonyms: MESD-RELATED CONDITION; OI20; osteogenesis imperfecta type XX
Parent terms: is a autosomal recessive disease; is a osteogenesis imperfecta
Evidence codes: IEA electronic annotation

Associated genes (1):
- bmy-1 (Boca/MESD chaperone for YWTD beta-propeller-EGF): implicated via orthology, IEA based on MESD (Hsa)
